Organism: Drosophila melanogaster
Source: FlyEnrichr library KEGG 2019
Set type: genes taking part in a curated pathway

Genes (65):
Non1, CG4806, Mat89Ba, smid, 5SrRNA:CR33358, 5SrRNA:CR33403, 5SrRNA:CR33366, CG13097, Ns2, CG11920, Bka, Pop5, CkIIbeta, 5SrRNA:CR33364, Ns3, CG12325, nop5, 28SrRNA:CR45844, CkIIbeta2, 5SrRNA:CR33450, 5SrRNA:CR33452, sbr, CkIIalpha, CG40635, Rpp20,
CG33158, 5SrRNA:CR33402, 5SrRNA:CR33353, 5SrRNA:CR33449, wcd, 5.8SrRNA:CR40454, 5SrRNA:CR33367, mt:srRNA, 5SrRNA:CR33361, 5SrRNA:CR33354, Nop10, Rtc1, CG3071, Ssl, 5SrRNA:CR33357, Nxf3, 5SrRNA:CR33360, 5SrRNA:CR33369, 5SrRNA:CR33400, 5SrRNA:CR33404, l(1)G0020, l(2)k09022, 5SrRNA:CR33451, CG1671, Ran,
18SrRNA:CR41548, Rpp25, Ak6, 5SrRNA:CR33365, l(3)72Dn, CG9799, 5SrRNA:CR33355, Gar1, 18SrRNA:CR45841, 5SrRNA:CR33401, 5SrRNA:CR33359, 5SrRNA:CR33368, Ns1, 5SrRNA:CR33362, NHP2

Set: Ribosome biogenesis in eukaryotes
